# acyl-CoA (8-3)-desaturase activity

Organism: Homo sapiens
Source: Gene Ontology annotations
Aspect: molecular function
Evidence codes: EXP inferred from experiment; IDA direct assay; IEA electronic annotation

Catalysis of the reaction: (8Z,11Z,14Z)-eicosatrienoyl-CoA + 2 Fe(II)-[cytochrome b5] + 2 H+ + O2 = (5Z,8Z,11Z,14Z)-eicosatetraenoyl-CoA + 2 Fe(III)-[cytochrome b5] + 2 H2O. Can also use a substrate with 3 double bonds (a (8Z,11Z,14Z,17Z)-eicosatetraenoyl-CoA) and add a fourth double bond (a (5Z,8Z,11Z,14Z,17Z)-eicosapentaenoyl-CoA).

Genes annotated directly (1):
- FADS1 (fatty acid desaturase 1): enables, EXP PMID:10601301; IDA PMID:10769175; IEA

Identifier: GO:0062076
Synonyms: acyl-CoA D5-desaturase activity; acyl-CoA delta(5)-desaturase activity; acyl-CoA delta5-desaturase activity
Parent terms: is a acyl-CoA desaturase activity
